# feeding difficulties in infancy

Organism: Homo sapiens
Source: Harmonizome dataset HPO Gene-Disease Associations
Set type: phenotype
Association: gene-phenotype associations by mapping disease genes to disease phenotypes
Measurement: association by data aggregation

Impaired feeding performance of an infant as manifested by difficulties such as weak and ineffective sucking, brief bursts of sucking, and falling asleep during sucking. There may be difficulties with chewing or maintaining attention. (Human Phenotype Ontology, HP_0008872)

Genes (256):
DGUOK BCS1L COL1A1 SCNN1A CC2D2A CRLF1 CCN2 NDUFS4 PEX5 DYNC2H1 DMPK KMT2D ASPA ST3GAL5 MCCC1 TTC21B MMAA ELP1 HDAC8 KCNAB2 ATP6V0A2 BIN1 NDUFAF1 WFS1 PANK2
KRT14 IFT172 TSPYL1 B3GLCT PRKCSH NDUFB9 MT-TS2 LAMA2 CCR6 CLDN16 RAB3GAP2 NDUFAF3 NDUFAF4 CPT2 HSPG2 ORC1 GNAQ COMT ACTB IDH2 ARX ARVCF NRAS SMPD1 MT-TF
PRDM16 HLA-B SCNN1G GCDH HBB CHRNA1 RPS6KA3 DYNC2I2 HLA-DRB1 TRAF3IP2 MT-TL1 TBX1 GP1BB NDUFAF2 MT-ND6 EFTUD2 IL17RA PEX3 PNPO CHRND ARID1B RARS2 NDUFS1 TRMU SMARCA4
FTL RYR1 GALT INPP5E IL17F CREBBP GABRD MT-CO3 KRT5 RAF1 NDUFS2 SLC52A2 SDHB ALS2 CHD7 PEX12 CISD2 PMM2 PEX11B PEX2 NDUFV1 ACTA1 ASL CPT1A PEX13
PQBP1 SDHD PTCH1 SCO2 NDUFA1 HLCS RPGRIP1L RIT1 MOCS1 PSAT1 NDN SKI PEX10 MT-CO2 BCKDHB SMARCB1 MT-CO1 NDUFV2 HSPD1 MT-TQ SLC9A6 MT-TW PCCB LIFR FKRP
PEX26 SEMA3E PTPN11 MRPS16 BCOR CARD9 CNTN1 VPS13B IFT140 MT-ND4 LBR MTR NDUFB3 CAV1 NDUFAF5 IDH1 BCKDHA UFD1 COL6A1 NF1 FOXRED1 NDUFS3 KDM6A SNRPN SAMHD1
SH3BP2 IRF5 TREX1 SLC46A1 COL6A3 HADH TPM2 LRP5 SUCLA2 VRK1 KIAA0319L DYNC2I1 ECM1 PAX8 WNK1 AVPR2 CASK RHBDF2 MT-ND5 MECP2 PDGFRA DHCR7 SDHA HRAS OCRL
SLC16A2 ITGB4 SDHC SLC6A8 MOGS PLEC ABCD3 DPYS LMNB1 TSFM APP LMBRD1 TGFB1 PEX1 SMC3 SCNN1B NUBPL SEC63 MMAB ATRX PEX16 MMUT PTS SMARCE1 CHAT
ARID1A FLNA SOX11 KCNK9 FERMT1 PEX14 DDC CYP11B2 MMP1 SCN4A CLEC7A STAT1 IFT80 SLC52A3 TMEM67 NDUFS6 WDR19 MAP2K2 PEX6 ANKRD11 KRAS KIT AQP2 KAT6B ATP7A
SOS1 CDKL5 CLCF1 NDUFA11 PEX19 CHRNE KANSL1 HSD17B4 CASR A2ML1 COL7A1 MMACHC FMR1 MBD5 OFD1 COL6A2 INSR BTD MT-TH UBE3A ACADS ERLIN2 COLQ TSEN54 HIRA
DBT MT-TS1 MT-ND1 BRAF BUB1B PCCA

Link: http://compbio.charite.de/hpoweb/showterm?id=HP:0008872
